GO term: cellular response to decreased oxygen levels
Species: Danio rerio
Database: Gene Ontology annotations
Description: Any process that results in a change in state or activity of a cell (in terms of movement, secretion, enzyme production, gene expression, etc.) as a result of a stimulus reflecting a decline in the level of oxygen.
Identifier: GO:0036294
Synonyms: cellular response to lowered oxygen levels
Parent terms: is a response to decreased oxygen levels; is a cellular response to oxygen levels
Child terms with annotated genes: cellular response to hypoxia (11)
Aspect: biological process
Evidence codes: ISS sequence or structural similarity

Genes annotated directly (1):
- cpeb4a (cytoplasmic polyadenylation element binding protein 4a): involved in, ISS

Further genes annotated to more specific terms (11):
- cpeb1b (cytoplasmic polyadenylation element binding protein 1b)
- egln1a (egl-9 family hypoxia inducible factor 1a)
- egln1b (egl-9 family hypoxia inducible factor 1b)
- egln3 (egl-9 family hypoxia inducible factor 3)
- epas1a (endothelial PAS domain protein 1a)
- fam162a (family with sequence similarity 162 member A)
- hif1al2 (hypoxia inducible factor 1 subunit alpha, like 2)
- irs1 (insulin receptor substrate 1)
- ngb (neuroglobin)
- sirt2 (sirtuin 2 (silent mating type information regulation 2, homolog) 2 (S. cerevisiae))
- tp53 (tumor protein p53)
